Organism: Homo sapiens
Source: Harmonizome dataset GeneRIF Biological Term Annotations
Set type: biological term
Association: gene-biological term associations from literature-supported statements describing functions of genes
Measurement: association by literature curation

Genes (2562):
CERS2, TPH1, GNLY, SYK, EBF2, IRF3, TPH2, ASCC3, RAB4A, PNLIPRP2, SERPING1, CCDC80, QPRT, EFNB1, HHAT, ABCC1, ADAM10, CLDN3, XPO1, TCEA2, KIF22, TOP2B, MBD2, ETS1, FCGR2A,
BCL2L11, LRP10, SELL, XRCC4, MGMT, SQLE, IL1B, ANXA6, CACNA1I, PDPK1, MIR409, MMP15, SMYD2, CA5AP1, MX2, SMAD7, ITGAM, MIR486-1, TPR, SRCIN1, MIR182, KIR2DL2, MIR23B, NRP1, CBLB,
GP1BB, SFN, CDKN1B, SERPINB2, TNFRSF4, BNIP3, DCLK1, B4GALNT2, PON2, REM1, MIR9-1, HSP90B1, XRCC1, EP300, SSTR1, EIF4A3, CCNT2, CXCR6, PIK3CG, CYP7A1, UGCG, ZNF746, SLC7A11, MIR199A1, DYRK1A,
TRIB1, BCL9, DUSP3, CCNE1, CIP2A, BHLHE41, SIRT1, TNFRSF10C, TRMT9B, CHIA, AGTR1, CSH1, INSR, SREBF2, F12, GNAS, GNAI2, AGT, AP1S3, MAGED1, DDB1, PRAME, GCG, METAP2, BMP4,
BMP1, WNK4, CCKBR, TPBG, MT1X, MIR183, RDX, PEA15, MARCHF6, THBS1, HLA-G, CYTH1, PCSK9, MPO, RNA18S5, DYSF, CNMD, ZNF804A, CBX7, ZGPAT, LDHB, MIR137, FH, PDZD2, MIR210,
SREBF1, SUDS3, S1PR2, SERPINE1, ITGA9, CD37, PPRC1, PSMD2, KDR, FPR3, FFAR2, LYZ, DICER1, KLF4, RETN, HTR1A, ADAMTS2, TRIM33, APH1B, IL6, CDC25C, DRD3, PLA2G1B, PDE3A, CD4,
SLC6A3, PARP9, RPL11, TWIST1, FGFR4, AHR, BMP7, VASP, ARRB2, DAO, VAMP1, PLG, POLQ, G3BP1, RIGI, BAX, CNN1, SULT2A1, VKORC1, CHRNB4, PPP2R1A, IGFBP4, CCN1, MIR7-2, PRDX2,
MMP9, LCN2, CASP14, CEBPB, PLAT, KANK1, BPIFA1, EIF2AK2, HSPA8, STAT1, OGDH, SNCB, SLC6A2, ALOX12, MAN2C1, MIR122, TYRO3, ROBO4, SH2B3, NME1, ACO1, UTRN, IL6ST, STIM1, SLC37A4,
MEN1, CFL1, SIM2, DYNLT1, RGS3, CHRM4, IL9, RPS6KB1, GJA1, MIR223, SLC39A6, DEFB103B, OPTN, PIM1, PCNA, DDR1, ZFPM1, COIL, HRH3, IDH2, CTLA4, ALG10B, BBS10, MT2A, MIR203A,
TERC, CTSA, FGF10, MCM4, NAT8, FAAH, USF1, GLS2, TP63, APOBEC3F, BCL6, NOX1, MBP, CLU, PLAAT3, SLC11A1, SALL1, CDCA7L, LGR5, NMRAL1, CSMD1, LIPG, LMNB1, OSGIN1, PPIA,
TSC2, LMNA, AFF1, TSC22D3, RAD50, NOX5, AKR1C1, FZD8, FLCN, SENP5, CDX2, APOC3, TERT, TMSB10, MASP1, MIR96, CDC42, CELF2, IGF1, VCAM1, CRK, COL2A1, NOTCH3, TNP2, RRAD,
TAF7, UFM1, ITGB3, WNT3A, NFATC2, ZNF420, TMTC1, SP7, GZMM, TBXA2R, NSF, PDE4A, MYBPH, CORO1C, DLL4, MIR100, ADH5, HRAS, GBP1, PIK3CA, HDAC3, PDGFB, SFRP2, SCN9A, SIRPA,
SERPINE2, ADAM33, AKR1B1, FLT4, RPN2, IFITM1, EREG, SIRT7, JAK2, KCNJ1, SLC22A8, SLBP, CAT, S100B, KLRK1, GYPC, AKT2, UBE2C, MC1R, MIR1247, PRKAA2, XPC, SMYD3, EEF1A1, AIMP1,
USP10, SBDS, ADAMTS4, VHL, YWHAB, CDKN2B, OSBP2, CYP1A1, MIR146A, PLK2, PAG1, USP33, LRRK2, SLC17A8, CCND2, GORASP1, MAP2K1, DNER, AGER, SDHA, LCK, HMOX1, NOD2, TNKS2, FCRL4,
ADCY6, NKX2-8, GAPDH, CXCL8, KCNK3, CCNA2, FES, EPO, ALDH1L1, STAT3, TOR1A, ATF3, RAB5A, MDM4, IL23A, NHERF1, KHDRBS1, WNT16, PDIA6, ASIC1, H3-3A, IVL, RUNX3, MIR20A, GPSM2,
SLC7A6, GIP, FOXQ1, MIR487B, OTUB1, NR1H3, MIR25, DUSP1, LOX, P2RY11, KLF5, PPP1R13L, NAIP, MITF, ATP1A2, SOD3, CDK9, ASPH, SOD1, MUC4, RALBP1, CAPNS1, CYP24A1, PTGES, TRAF6,
BBS12, ZC3H15, A2M, MALAT1, FXYD1, NHERF2, PTX3, MMP16, FFAR3, ACSL3, FAU, PRINS, HTRA2, SMG1, MIR130A, PDE2A, ATP2A2, INS, RIOX1, TRIM71, PNPT1, DNAJB1, ATP2B4, PSMC1, LAMTOR5,
CBY1, TYK2, MIR31, GRM4, HSD11B2, SOST, NFKB2, PTPN13, FBXO5, KAT6A, MAP2K4, SLC39A7, PBX2, FADD, IL21, POU5F1, SLC22A5, CREG1, MIR214, MIR302A, ZNF266, SLCO1A2, EPHB2, REM2, BMPR2,
HLA-DQB1, ITPR1, RYR2, FKBP1A, SELP, APEX1, PSME3, FGF14, CSF2, F7, SERPINH1, RBP4, LIG4, ELANE, PFN1, ELOVL1, PLCG1, CYBA, SGPL1, BDKRB2, IGFBP6, NOS1, LGALS9, PRKCA, TRPM3,
PPP2CA, NBN, IRAK3, TIMP4, KIT, TOP1, FOXO4, SLC17A6, KIF4A, INPPL1, ING4, GNAI1, GABRB2, RPS6KA6, ANXA1, HPGD, FOXO3, PTPRK, CLCN1, CASP12, SERPINC1, ASAP1, MAPK8, MIEN1, FABP4,
COL18A1, FBXW7, HMGCR, SFTPA1, CD44, USF2, GABRA1, NRG4, FECH, STAT6, CERK, IL12B, MIR221, HSPA13, NSD2, MIR181B1, LIN9, CACNA1B, PRKAR1A, CCL3L1, IL3, MIR517A, ADAMTS13, SRPK1, RPA1,
TRH, BRAF, RARB, SMAD5, DHCR24, GSTM2, LIMK1, CSN2, QPCT, PKM, MAP4K4, RAB9A, RRAGB, GSTT1, HVCN1, NPR1, LEMD3, SAP30BP, MYH9, SIAH1, BRCA2, MIR196B, CDK4, TSHR, TRB,
CEACAM6, RECK, APOBEC3B, HPSE, TRAF3IP2, AVPR1A, ITGA5, CFB, RHEBP1, OTUB2, CCL3, CADM1, CEBPD, MAP1LC3A, HSPB6, ADRA1B, SLC5A5, NOD1, FILIP1, CUL4B, SMAD3, HSPA5, DNM2, PRDM2, APOE,
DNAJB6, CXCR3, YY1, TET2, ZHX1, NTRK2, GDF15, OLR1, CXCL10, AGGF1, VCP, SIVA1, DDC, ETS2, PSENEN, GULP1, ANGPTL4, TEC, TNIP1, MIR105-2, IKBKE, PTPN2, MIR367, PHLDA2, WEE1,
LAX1, MIR10B, PPP5C, LILRB2, IFIH1, PRKN, SOX7, FCER1A, SDC2, CXCL2, FLOT2, EPHA1, LIG1, PELP1, SLC12A2, GMNN, CDKN2A, ITGB1BP1, CALM1, PDCD6IP, MIR495, ATP6V0C, CCL18, APOH, COL1A2,
TP53, PCLAF, MIR199A2, EIF4EBP2, TREML1, GLI1, RBM5, ADRB2, KCNJ12, F8A1, RET, ERRFI1, TLR7, CYP3A5, NTRK1, GFPT1, NLRP12, RNF128, TST, STING1, SOCS1, PSMD10, CNR2, DMP1, S100A1,
TJP2, PI4K2B, HOXA10, ERCC2, CTSB, PRKCQ, MIR190A, HNRNPA1, CHRM3, ADGRA2, RRAS, USP46, TNFSF13, IRF7, RELA, RPL35A, SCNN1A, RECQL, PDGFA, SKIL, PLK4, CDK6, PRMT1, SRXN1, AMFR,
RAF1, CSF3, CXCR1, CACNA1C, CA2, BCR, TACR1, ERI1, SERPINB4, LEP, APOA4, ENHO, TTC36, NR4A1, TRIM28, RNH1, PAK1, ROCK1, BRD4, PTGDR2, TMTC2, IFNAR1, HSD3B2, SHANK2, TLR4,
CD300A, PLD2, CCR5, APOA1, SLC29A1, MIR155HG, LUM, SHBG, NAPRT, UBE2K, IFNG, TMPO, EFEMP1, FCGR3A, ACP1, SHH, IL20, GAS6, PRKCD, PPP1CA, PKD1, CASP4, PRKD3, CYP1A2, ATP5IF1,
SMARCE1, RB1, TM4SF5, FHIT, VEGFC, BAG6, FCER2, PAFAH1B1, TMOD3, TRPC6, BRD7, LGALS3BP, MIR200A, F13B, STC1, ADIPOQ, MIRLET7I, PTPRZ1, FOXP3, RND3, PLA2G7, CPB1, MIR200B, DTX3L, MIR7-3,
ERCC1, HOPX, TFG, NEK6, MBTPS1, SLC12A5, LIN28A, RPLP2, GABRG2, SNRPE, DEFB1, KCNMB1, ATP4B, BIRC2, GRK5, PAX5, EPHA2, BACE1, PTGER2, SLC9A3, CHRM1, IGFBP5, IL1R1, SERPINB1, BMPER,
SDHC, OAZ1, TXNRD1, PARP1, ADAM17, SLAMF7, NEDD4L, H3-4, VTCN1, RAD17, MIR143, SERPINB9, PON1, KIR3DL1, TGFB3, TET3, TSPO, TGFB1, RAPGEF1, ICAM1, THOP1, XRCC6, CAMKK2, PPP1R14A, GRP,
CCN6, MIR21, PARVA, CRYAA, BCL2, CFTR, EPAS1, FCGR2B, GNRHR, SAT1, LASP1, MYB, IGF2, PTGR1, GAS5, GRIN3A, F9, S100A8, RAD9A, EPHX2, DIABLO, SP1, LCMT1, FRZB, FPR2,
GADD45G, ADD1, CD28, RPS6KA5, CHRNA7, GNB1, ARR3, ERBB4, TERF1, SAMHD1, SLC30A8, TNFRSF19, INHBA, CALCA, FNTA, TNFRSF10D, IFNL1, AZIN1, EPHB3, UXT, CD99, DHFR, SGK1, NGF, HOXB2,
LGALS3, ANGPT2, TRIB3, RABEP1, GNAI3, SH3GLB1, CTCF, PROC, MYD88, LCP1, FGF19, HSPA4, NEK9, DPYSL2, CYSLTR1, ASF1B, UCN2, GSN, RBBP8, SPHK2, ENG, WWOX, KCNJ6, SLC16A1, SLC4A4,
MIR376A1, PTN, RNASEL, ACTB, COPS5, MIR126, EDN1, ABL1, AMH, CTSW, CHEK1, CXCL1, NR0B1, NTS, MSH2, NPM1, KIDINS220, CYP17A1, TF, AQP1, BIK, ITGB6, XCL1, YBX1, SULT1A1,
NUP98, CDHR2, MMP2, PKD2, PEBP1, CD274, XPO5, KCNH1, SELPLG, PPP2R5A, MIRLET7G, DMRT1, MIR27A, IL33R, IFRD1, GLMN, ADRB3, SOX2, KIF2C, CRKL, CASP1, TRIB2, HLA-B, ALDH1A3, CNOT12,
SPHK1, AURKB, PAX7, F2RL3, RRM2, CCNT1, CCL14, SLC40A1, CRYAB, ITGA2, F5, MTHFR, MRTFA, FSHB, IL12A, NQO2, PDCL, DNAJB4, PCBP2, GRHL2, REG4, RAB7A, P2RY12, GALE, HSPA6,
CST5, F11, RELB, HLA-A, OSM, CXCL11, ENTPD1, ECE1, REN, TRDN, ARTN, MAD1L1, SNRNP70, EIF4A1, BDKRB1, SMURF2, SCN5A, XPOT, GNA12, RIPK3, PSEN2, POT1, RPSA, B3GNT8, CARM1,
GSTO1, HOXB6, PDE4D, HSPG2, KCND2, ANGPTL3, ME3, PTK2, MAPT, OGT, HAVCR2, NR2F1, C3, NLRX1, ISG15, AKAP11, PREX2, NCR2, BDNF, RTN1, PPARA, TNFAIP3, DNMT3A, CENPE, PFDN4,
NMT2, TNFRSF1A, CAPN2, RPA2, GNL3, SELENOP, RN7SK, NCSTN, SCNN1D, PLK1, GFER, REPS1, CYBB, PINX1, CD19, TBK1, LGALS1, ITGA6, EIF2AK4, SOD2, RBL1, P2RX4, GNG2, DRD2, PER1,
BATF2, CARD11, GPC6, CRISP3, CPT1A, LINGO1, RAP1A, TRPM8, ETV6, RICTOR, FLT1, AGRN, TRMT10C, AKT1, ADORA2A, RASEF, EWSR1, ERBB2, EP400, COL1A1, NEIL1, PRKAG1, MIR128-1, CASP3, MOAP1,
SHC1, ATXN3, PLAUR, PIK3CD, ADAMTS5, MCM3AP, CD244, ZBTB7C, PDGFRB, BNIP2, CARD8, SLC10A2, ACLY, HABP2, ATP6V0A1, SERPINI1, LNPEP, C5AR1, CCK, VEGFA, SLCO1B3, NCOR2, PDE3B, IGF2BP1, TM4SF1,
PARG, SKP2, CXCL9, FAF1, LPL, GNB2, CHMP5, LOC284685, F13A1, KLK4, EMX2, CERT1, SERPINA5, NEDD4, MIR501, LIPE, TGM2, IFNA2, ACE, CHRM2, RUNX2, CTSS, MIR17, CPB2, H4C16,
CALB2, PPP1R10, TNFRSF11A, MCL1, DHODH, IL15, NPFFR2, WNK1, MIR185, IFNL3, KCNA3, FST, CDC20, HPX, HTR2A, SP3, ITGA4, EIF5A, F2, TPP1, CDC25B, CCN4, MMP3, NMT1, CSF1,
BMP2, ACAT1, GNRH1, PRDX6, LRP6, HIPK2, SNAP25, PSIP1, PDGFC, SNCG, PTPN11, MIR105-1, SLC10A1, NF1, ANAPC11, H2AX, RNASE7, KCNQ3, PIK3R2, CSNK1E, ATP2A1, PTGER1, GBA1, SIGIRR, CBX5,
SULT1A3, TXN, CARD16, ADH1B, RSAD2, MIR24-2, DSG2, HTR7, TLE1, REL, ATP2C2, UBE2D2, ORAI1, ZHX2, CYP1B1, IRAK4, BCL11B, ATR, MAF1, DNMT1, KCNJ11, VSTM1, CDK5, MFN2, CLIC1,
APOBEC3H, KCNJ8, PTAFR, ASIC3, CTSC, GRB2, AKR1D1, SLC39A1, PDE5A, MIR133B, NUAK1, FGA, ARF6, KCNMA1, POR, GP1BA, RALA, GZMH, NFATC4, ARF4, TNFRSF6B, PPP2R2B, RFC1, SPN, BECN1,
BCO1, HSP90AA2P, PPARGC1A, S1PR3, AFP, MECOM, CDKN1C, PAX3, DISC1, PNKP, E2F1, NPSR1, PDE4B, TIGAR, SPIN2A, PSMB9, MUC5AC, PRMT3, RBP1, CACNA1H, MIR192, F10, SEC23A, CTH, KIF20A,
ATG5, HDAC4, SLC1A6, MKNK1, MAGEA3, HMGA2, UCHL1, CASP7, SMAD9, SPRY2, ITGAV, CSF3R, PSEN1, PKHD1, HSPB1, MIR146B, PTK2B, CCL20, STK4, FASLG, IRF8, NUDT6, CASP8, ALOX5AP, TNFSF10,
NQO1, PRKD2, FXN, SRF, TFR2, ADORA2B, NEU3, LMAN1, CASP9, EHMT2, CASP2, TEK, HTR3B, SLC2A11, PML, RNA28S5, KLRC1, GLI3, HMGA1, TNPO3, ACHE, DBH, DDIT4, ACKR1, IRS2,
GTF2H4, ESPL1, SKI, EEF2, CD276, ABCC9, PAX6, BIRC7, PTPRC, LIF, PRKDC, OCLN, GATA3, ID1, RBP2, CSE1L, CCAR2, RAC1, SIGLEC9, MRE11, PTPRJ, MTA1, MAP4K3, MIR142, PTK6,
B2M, UBE2Q2, LRPAP1, RCAN2, CHN2, SMAD1, GLS, DUSP11, ITPRIP, ILK, NAT2, MXD4, WAS, GNA11, SLC1A2, KMT2A, CMA1, STYK1, TTK, RNF181, TNP1, IL22, HSD11B1, NT5E, TIA1,
VIPR2, ADCY1, MST1, H19, MCOLN3, F3, PDZRN3, MUC1, SLC6A13, P2RY1, FOXA2, PRDM1, PDCD1, BRCA1, STMN1, INSIG1, DCN, RS1, CXCL14, GRN, GNGT2, ZEB1, RTE1, CACNA1E, NUP153,
BTG2, HK2, MYH10, MAD2L1BP, WNT2, TIMP2, SQSTM1, DAB2, GKN1, PRNP, TLR2, WASL, XDH, MELK, SNCA, PURA, CTNNBIP1, PSAP, IGF1R, GATA2, INPP5D, PABPC1, ADAM12, PIN1, RAB23,
STK39, IAPP, PHGDH, MAVS, IFI6, IL6R, TNFRSF10B, LMO4, SLCO1B1, PAK4, GABRA4, AREG, ESRRB, GRIN1, BCL3, HSD3B1, PF4V1, RASSF10, PPARG, TPPP, NDUFB10, KIR2DS2, FASN, APOC1, USP17L9P,
SIRT3, CXCR4, FURIN, MYO5A, RAN, ERAP1, CPSF6, CDC34, PRKRA, ERBB3, ZMYND11, MMP14, SEMA4D, CNTROB, BAG3, GLUD1, APOA2, CDK2, DDX18, MIIP, SERPINA10, GJB2, UBB, YWHAE, GADD45A,
PRKCG, KIF11, KAT5, ATG7, TLR1, ALAD, UBQLN1, MVP, KCNK2, GAL, GHRL, TP73, SEMG2, PMAIP1, TNFSF4, NUP62, CYP2C19, GP9, CD68, ADM, GH1, CDH2, MIR490, HSF1, CD48,
ACTA1, FMR1, GREM1, SOX9, MAOB, NEDD8, SLC2A8, ST14, BID, ADRA2A, MIR939, CAV3, TRIM5, PIR, MIR26A1, DCAF1, SNX11, GMPPA, S100A11, EIF4E, CYP2C8, CD9, CRCP, ARG2, CAV1,
DSG3, FYN, NCR3, SPRY4, KPNB1, CEACAM1, EGF, LYN, CRTC1, TGFBR2, TARDBP, HSP90AA1, SFTPB, COP1, PARK7, SESN2, NLRP3, IFITM3, MPL, DIO2, CHMP2B, MIR222, MIRLET7C, AKR1C2, ZEB2,
SH2D1A, SMPD1, MIF, CLDN7, MAP3K5, CCL5, BBC3, TGFBR1, ALDH1A1, PNPLA2, SOCS7, IL2, ANG, TIAM1, PROCR, NFKB1, CLDN1, ULK1, TMPRSS6, DEFA1, AHSG, TCF3, HDAC2, CD47, ZBTB33,
UGT1A1, LRIG1, ACRBP, HOXB3, ACE2, CD5, LIG3, ALOX15B, KRAS, MTDH, HBEGF, EEF2K, RBM8A, TDO2, STAT5A, DBR1, SIRT6, SLC4A7, MAPKAPK2, DGKE, OLFM4, KIF5B, SCNN1G, PIP4K2B, TUSC2,
CHEK2, RIPK2, KEAP1, SLC7A2, ARHGDIA, SLC6A11, CCNG2, DUSP16, DDIT3, CYP11B2, TICAM1, DENND2D, POU1F1, TTR, PRKACG, NF2, UBD, CCL4, AKTIP, NODAL, PAPPA, NUPR1, ADORA1, CTNND1, ANXA5,
GCNT1, ADRA2B, MIR150, PTGS1, JUN, PAWR, TRPC3, GZMB, CYP2E1, SMARCA2, PHLPP1, PDE9A, RUNX1, PGK1, RPTOR, ODC1, ALOX5, CLTC, LEFTY1, NR4A3, PGR, CDC25A, RPS6KA1, MIR1-1, CCR2,
GJA8, TIMP1, CD22, OPA1, PTGER3, NRP2, PLAU, EPHA5, SMARCB1, EIF3E, BTK, PIAS3, NPPB, HSPA9, FUT6, PPARGC1B, KDM3A, FGF1, BCHE, LRP1, PIK3CB, ENPP1, ZBTB8A, FBXL20, RASSF8,
NR1H2, KCNH3, ITK, LRP5, SLC25A4, IGFBP7, HIF1A, ACOT8, NUTM1, SRC, RGS16, WT1, AICDA, HAX1, DRD4, GRIN2B, EZH2, SCN8A, PHB1, GATA6, ATF2, EIF2S1, PIK3R1, TNFRSF11B, KCNA2,
CREBBP, SMC1A, HOXB7, CUL4A, PDF, ITGA3, BAD, VN1R17P, PGP, PNPLA6, MIR610, MIR99A, SLC3A2, TNF, CYP3A4, ABI1, PDX1, E4F1, SCIN, BNIPL, TMA7, PIP4K2A, APP, ROCK2, ING2,
KITLG, PRKAG2, TRPV3, CDK5R1, NCEH1, LPA, SLC29A2, CD40LG, ATF4, TXNIP, DBF4, CD2, PRKACA, REPS2, MIR24-1, SATB1, TBX1, ALDH2, PTEN, CDH1, TACSTD2, CPE, ZNF689, CEBPE, TMPRSS2,
DROSHA, IL24, DEGS1, NUCLEOLIN, GPSM1, KCNN4, PPP1CB, SDF4, AKAP7, KDM4C, PTPRH, CXCL12, AQP3, CTSD, TNKS, CTTN, DIRAS3, SF1, EGR1, PLA2G6, SIRT2, ARHGEF7, IL17RA, ITGB2, NDC80,
STUB1, GLRA1, WWC1, GSTP1, TOP2A, CASP6, KLK14, MICA, TRIM29, NIT2, MIR155, ASCL2, SCD, P2RX7, UGDH, ESR2, EDNRB, MAPK3, HDAC9, BCL2L14, RACK1, SLC46A1, DKK2, CCND3, HPGDS,
MIR135A2, MZF1, VWF, MIRLET7A1, RALB, MC4R, SSTR2, HOXB1, CCL2, ABCA1, LILRB1, RARA, DDAH1, KDM1A, RGS9, HAS2, JAK1, CEACAM5, METTL3, LAT, VIPR1, MYCNOS, CSK, OAS1, SEMA3F,
LTF, GAB1, FOXO1, AR, MCM2, SOX10, ID2, F2RL1, HBG1, BCL2L1, MVK, BIRC3, SSBP2, IGHG1, ZMAT3, ARNT, CHRNA4, CSNK2A1, NNMT, CMBL, SLC25A3, ATP1A1, RUNX1T1, CTSH, IL5,
MTRFR, HNF4A, MUS81, MIR33A, CAMP, S100A6, GSK3B, ZBTB17, CCND1, ARF1, HTR4, IL17RC, CAST, EGFR, MAGEA11, ITGB4, PPP1CC, CD36, MCOLN1, QTRT1, SCARB1, DUT, MMP8, UBE2N, IDO1,
NKX2-1, MIR101-1, ITGB5, CHUK, NCR1, TMEM106B, KCNA5, PRKG2, EFNA1, COX4I1, PTPA, RGS2, FCP1, GSPT1, NRIP1, ALK, STAT2, EIF4G1, IKBKG, ATP5PF, IL2RA, RHOC, SLC6A4, COMT, EIF2A,
MYC, USP18, RPL5, GP6, GCK, GIT1, MAP2K2, ARAP1, ABCC8, OGG1, CTSK, MAP3K7, ASCL1, CCR6, ANP32B, ARID3A, MIR491, ATP12A, NFE2, APOB, UBE3A, PTPN22, NR1I2, ANXA2, FGFR3,
CSNK1A1, PAXIP1, PDGFRA, S100A4, AKR1B10, C5, ATP13A2, THY1, CHFR, TRPV1, NR2C2, ELAVL1, RTN4R, SIX1, YES1, MAPK1, IRS1, GPC3, LDOC1, DDX54, COX10, HEMGN, HSD17B10, VAMP8, IL1A,
PPP1R16B, SLC25A10, NR1I3, FGFR2, UBC, SOX4, NKX3-1, MAGOH, TBP, TNNC1, P2RY2, MCCC1, KLF1, ABCC2, PTPRA, CES1, VAPB, LAIR1, NET1, MSI1, SELE, DVL3, BST2, FCRL3, VDR,
NUDT1, KLF2, SERPINB3, LTBR, PDCD4, XIAP, EGFL7, OXSR1, ANO1, GABRD, KCNQ1, IL10RB, NPC1L1, CD59, ZNF217, PFKFB3, APC, RAB11A, HTR1B, AQP5, ADIPOR1, CHMP1A, STK11, PTHLH, DSG1,
MAPK7, AKAP4, LIMK2, GNAQ, ACTN4, PPP2R2A, NEWENTRY, KLLN, KCNJ2, JAK3, ARHGEF2, PDK1, HMGB1, TGFB2, SMAD2, RXRA, GEM, RAB8A, PPARD, CUEDC2, CHKA, CREBZF, ADORA3, ELOVL6, NOTCH1,
CD40, CCNB1, RAP1B, MAP4K1, FANCD2, TIGIT, IGFBP3, ANGPT1, GCKR, RTN4, NFE2L2, IRF4, HAS1, CLOCK, SST, DKK1, OPRM1, NPR2, HSPA12B, MIR145, BARD1, HDAC6, CYP19A1, SPINK9, SPP1,
CXCR2, WNT5A, DRD1, OXTR, SLC5A1, MAGI2, KLK5, ATRN, GRPR, EEA1, C1QBP, FOS, RCAN1, MAP3K8, DDX3X, DAPK1, KLRA1P, CBL, L1CAM, CYP2S1, MERTK, GDF5, GBA2, DSP, NGFR,
ERN1, SLC36A1, EIF2AK3, LDHA, PTGIR, MX1, CDK1, UBE2I, IGFBP1, CYB5A, MOB1A, NOG, SFTPD, NEO1, GSR, WNT1, MTTP, THEM4, MIR148A, EHD2, CYP27A1, APAF1, TMEM184C, NDRG2, POLR2A,
MUC2, ALB, MUC16, SPTLC1, GRK2, WNT11, MIR18A, ESR1, IRAK1, LPAR5, RHOA, PTPMT1, SERPINB5, IFIT1, PIP, PRKAA1, MIR7-1, SDHB, JAG1, CX3CL1, TBX21, PPIB, NOS2, CACNA1A, LDLR,
PDIA3, BCL2A1, ABL2, GRM5, SULT1E1, PRKCE, TRIO, CDKN1A, RPS6KA2, MIR17HG, MAGEC2, FPR1, KCNQ2, TXNRD2, FLT3, PRKG1, MGLL, FSCN1, CDH5, PLA2G3, RPS6, KAT7, SNCAIP, HSD17B3, EIF3G,
POU2F1, ADAM9, SMARCA4, TJP1, PROM1, TMOD2, DLG1, SMPD2, MAPK14, RTN3, NR1H4, MAP2, SARM1, EZR, TFCP2, HNRNPK, TFPI2, SNAI2, SCNN1B, TRIM63, TMOD1, NFE2L1, PROZ, SMAD4, EIF4EBP1,
FAP, MKI67, TM7SF3, DGKA, ALDOB, NFKBIB, AKR1C3, FGF9, PECAM1, PTPN1, IL17A, FOXM1, IPMK, HGF, HDAC1, CAMK2D, IDH1, AQP2, IKBKB, PTGER4, SLC17A7, MLXIPL, SERPINA1, NFKBIA, BSG,
ZAP70, MSMB, ASAH1, KNG1, CD27, SMARCD3, SAA1, GABBR1, SEMA3E, SSTR5, CCN2, TNFRSF10A, MGAM, CHL1, ERG, NR3C1, KISS1, PIAS1, YWHAZ, MMP13, NRAS, EGLN3, CASP10, CFLAR, ENOX2,
PTPRO, IRF1, PRORP, SLC7A5, VDAC1, HTT, SNRNP48, C4B, GDF6, TH, PLP1, KDM6A, TYMS, CLCN3, UHRF1, PGF, GABBR2, APOBEC3G, SPI1, DAXX, NCOA3, BMI1, AOX1, SLC31A1, RBL2,
HEY1, CACNA1D, CETP, ADRA1A, HTRA1, IL17RD, RBPJ, SLC2A5, CSRP2, OSBP, MAT2B, HHIP, PALD1, RGS10, SNAI1, ITCH, ATM, CD74, IL16, F8, ITGA2B, NOP53, NRG1, ETV5, MIR135A1,
MASP2, BUB1, SPINT2, PTGS2, CUX1, MMP28, HSPA1A, MIR23A, RNF115, SNX10, MED13L, MIR128-2, VAV1, NLRC3, SOCS3, DYNC1H1, SLC2A1, APPL1, NAT1, ADAM22, PRKCI, FAS, PLA2G2A, SOCS2, IRAG1,
CCR7, CEBPA, DGAT1, NOTCH4, KDM4D, CDC7, TCP1, RACGAP1, MIR34A, NOS3, HSP90AB1, MAP3K20, YAP1, UBE2D3, MAPK11, MYOC, TNFRSF13C, ADCY10, ABCB11, GNE, F2RL2, MIR205, IFNB1, MIR675, ECE2,
GPR65, ITGAL, HBD, NPC1, NAMPT, ACVR2B, WWP1, MIR135B, CYP2C9, RASSF1, TFPI, MLST8, ADAMTS17, CP, MDC1, FGF2, MAPK9, CTSV, APH1A, PPME1, KLK6, TGFA, ABCC4, ATN1, NPHS1,
DPP4, IL13, HFE, ENPP2, TLR6, PDK3, SERPIND1, TRPA1, IL1RN, TP53BP1, SLC16A4, ICAM3, LMO3, BRMS1, SET, KLF6, WASF3, IFNA1, NCAM1, PPP3CA, GHR, GRIA1, DUSP6, DEFB4A, AIFM1,
KCNH2, IL10, CHD8, ANPEP, LIPF, LCN1, CSTA, ICMT, CYP2D6, ABCG2, XBP1, GRK6, MIR27B, DGAT2, MGAT5, PRR5, ENO2, MIR193A, NAT8B, TAP1, ARHGAP35, PDK2, EPPIN, MPG, CDK2AP1,
GNA13, SUMO1, PIM2, CSF1R, SCAMP2, GSK3A, HOXA9, PSMD5, TLR3, CDT1, SNAPC4, DCSTAMP, HOXC4, FHOD1, SEMG1, SLC9A1, MYCN, ENO1, USP22, BCAS2, BRF1, NOL3, EEF1A2, MMP7, TRPC1,
PPP1R2, TRPM5, IL4, PLA2G4A, MMP1, MLANA, WIF1, LNX1, CCDC88A, NEK2, RAPGEF3, BUB1B, TLR9, SOX11, ALKBH2, PHEX, GIT2, HSPA1B, MIR200C, MATK, RLN2, PARP14, MIR106A, PLCG2, AURKA,
RGS18, UPF1, PCK1, KDM6B, DNM1L, ADA, LY96, NPPA, EAF2, PRKCZ, PPP1R12A, GRIN2A, ROR2, MTOR, TPX2, IFNAR2, WASF2, CSF2RA, TCF7L2, DDB2, ANKK1, KIFAP3, BIRC5, SLC26A3, F2R,
BCAR1, PIKFYVE, CREM, AIF1, SPINT1, TNFSF13B, PRL, BAG1, SMO, VIM, SASH1, ABCB1, FGFR1, PRKD1, SRSF9, KLRD1, TIMP3, TRAF2, FOXP2, DPP7, KIFC1, NUMBL, NOX4, RNASE3, TNFRSF25,
CTSL, CD82, MTSS1, GATA1, NCF1, NANOG, TIRAP, SEMA3A, DEPDC1, AXL, GALNT3, HSPD1, SSRP1, DDI2, MAPK10, DNAJA3, KLF10, CAPN1, AMOT, KDM4A, SERPINF1, STXBP5, RNF41, ETV4, CREB1,
LBP, PBK, TSLP, FTH1, MET, NFAT5, FN1, ELF3, STAT5B, USP9X, NR5A1, FGF4, DOK1, MAS1, CYLD, BLM, PPM1D, PBX1, SLC2A4, ANKS1B, ASPM, ADAR, G6PD, TIAL1, ST8SIA1,
CSNK1D, LTB4R, PTTG1, PROS1, RHEB, MAOA, ATF1, CTNNB1, HES1, HAMP, IFNL2, MIR382, MIR941-1, NR4A2, CASZ1, FCGR1A, CASR, ITGB1, PI3, PARD6A, GMFG, CIITA, CDC37, SPARC, APOBEC3C,
SLAMF6, PRF1, TNC, ETV1, DRAM1, MAP4, SPA17, NTN1, MIR329-1, PDZD7, TLE5, NR0B2, PTPN6, RAD51, MIR494, CD24, CCN3, CXCL3, SFRP1, TLR5, DDX6, PRKAB1, FAM168A, ACIN1, CFH,
TNFSF15, HEPACAM, HEXIM1, ARHGDIB, MDM2, REST, PRKCB, SYMPK, GPC1, IL11, TNFSF11, ZMPSTE24

Set: inhibition
